Organism: Caenorhabditis elegans
Source: WormEnrichr library GO Biological Process 2018
Set type: genes annotated to a Gene Ontology biological process

Genes (9):
- ahr-1 (Aryl hydrocarbon receptor protein 1)
- dgk-1 (Diacylglycerol kinase)
- eat-16 (RGS domain-containing protein;Regulator of G-protein signaling 7)
- flp-7 (TPMQRSSMVRF-amide 2)
- gpb-1 (Guanine nucleotide-binding protein subunit beta-1;WD_REPEATS_REGION domain-containing protein)
- pde-4 (Phosphodiesterase;putative 3',5'-cyclic-AMP phosphodiesterase pde-4)
- rig-6 (Contactin rig-6)
- stn-1 (Syntrophin-1)
- unc-32 (V-type proton ATPase 116 kDa subunit a 1)

Gene list: negative regulation of locomotion (GO:0040013)
